# MP:0000470 abnormal stomach morphology

Organism: Mus musculus
Source: Enrichr library MGI Mammalian Phenotype 2017
Set type: genes associated with a phenotype

Genes (25):
- Atp4a (ATPase, H+/K+ exchanging, gastric, alpha polypeptide)
- Barx1 (BarH-like homeobox 1)
- Dnase1l2 (deoxyribonuclease 1-like 2)
- Fgfr2 (fibroblast growth factor receptor 2)
- Foxl1 (forkhead box L1)
- Rufy3 (RUN and FYVE domain containing 3)
- Gdf11 (growth differentiation factor 11)
- Il6st (interleukin 6 signal transducer)
- Kl (klotho)
- Krt5 (keratin 5)
- Mcoln1 (mucolipin 1)
- Mycn (Mycn proto-oncogene, bHLH transcription factor)
- Pdgfra (platelet derived growth factor receptor, alpha polypeptide)
- Pdx1 (pancreatic and duodenal homeobox 1)
- Plg (plasminogen)
- Pyroxd1 (pyridine nucleotide-disulphide oxidoreductase domain 1)
- Rdh10 (retinol dehydrogenase 10 (all-trans))
- Rel (Rel proto-oncogene, NFKB subunit)
- Smad1 (SMAD family member 1)
- Snx10 (sorting nexin 10)
- Sox2 (SRY (sex determining region Y)-box 2)
- Sufu (SUFU negative regulator of hedgehog signaling)
- Tff1 (trefoil factor 1)
- Tff2 (trefoil factor 2 (spasmolytic protein 1))
- Ulk4 (unc-51-like kinase 4)
